Transcription factor: Rhox11 (reproductive homeobox 11)
Species: Mus musculus
Database: TFLink, small- and large-scale evidence

Targets (24):
Psmc5, Gucd1, Arhgef1, Sf3a3, Cnot12, Tmem101, Ftsj3, Snrpd3, Cenpu, Zfp113, Mettl23, Lonp1, Jmjd6, Ap2b1, Lrrc41, Pla2g6, Btrc, Nedd8, Pex12, Uqcrh, Gmpr2, Uba6, Ino80b, Sart1
